postsynaptic endosome membrane
Macaca mulatta, Gene Ontology annotations

The lipid bilayer surrounding a postsynaptic endosome.

Identifier: GO:0098895
Parent terms: is a endosome membrane; part of postsynaptic endosome
Child terms with annotated genes: postsynaptic early endosome membrane (1); postsynaptic recycling endosome membrane (1); extrinsic component of postsynaptic endosome membrane (1)
Aspect: cellular component
Evidence codes: IEA electronic annotation

Genes annotated directly (2):
- ANP32E (acidic nuclear phosphoprotein 32 family member E): is active in, IEA
- MKLN1 (muskelin 1): is active in, IEA

Further genes annotated to more specific terms (2):
- GRIPAP1 (GRIP1 associated protein 1)
- RAB11FIP3 (RAB11 family interacting protein 3)
